# SAR260301

Organism: Homo sapiens
Source: Harmonizome dataset DGIdb Drug Targets 2026
Set type: drug
Association: protein-drug associations by data aggregation and curation
Measurement: association by data aggregation

Genes (7):
PIK3C2G, PIK3C3, PTEN, PIK3CB, BRAF, PIK3CD, PIK3CA

Link: https://dgidb.org/results?searchType=drug&searchTerms=SAR260301
